NFAT5 (nuclear factor of activated T cells 5)
Homo sapiens, ChEA3 tissue library, liver

Content: genes co-expressed with the factor in samples of this tissue

Co-expressed genes (300):
BAZ2B, INO80D, UTRN, SKINT1L, TPM3P7, RBM33, RP11-759A9.2, PARD3B, MKRN5P, AC012066.1, CCT7P2, RP11-777B9.5, BRAF, CTC-471F3.5, PGM5P2, CTD-2535L24.2, KMT2C, AC017028.1, RPL7P14, RP11-536C10.3, PHB1P6, SETP21, NIP7P2, HYDIN2, RP11-546M4.1,
TAS2R39, YBX1P8, TPT1P8, GTF3AP5, AC013410.1, RP11-290L7.3, RPL23AP29, RPS3P7, UBN2, ALDH7A1P2, RP11-107C10.1, MTCO1P30, BNIP3P27, BDP1, MTHFD2P6, ANKRD17, IFNWP15, PPATP1, CTBP2P7, EEF1A1P5, AC018442.1, RP11-520B13.8, RP11-47I22.4, ROCK2, NANOGP4,
RP11-109M19.4, GAPDHP47, AC007041.2, RP4-669B10.6, AC073150.6, RP11-50B3.1, ZFHX4, AC007386.3, CHD9, RP11-995C19.2, RPL23AP35, RIMKLBP1, SPCS2P3, RP11-144C15.1, THAP12P4, RP11-174O3.4, ZNF704, ASXL2, FIGN, OR1L6, RPL6P2, CTA-313A17.2, PEG3, RPS20P1, DDX3P2,
MTRNR2L7, CH17-64J14.4, MTCO1P1, CTAGE12P, AC004945.1, RP5-972B16.2, NKD1, ZNF507, VPS13B, AC138645.2, RP11-731D1.3, SPDYE4, BLTP1, AC104058.1, ANKRD18CP, KCTD9P5, VDAC1P13, AC006960.5, CTB-79E8.3, RP11-159H10.1, RP11-792A8.1, AC009948.7, CREBBP, OR2AE1, RPL23AP90,
PPP2R2DP1, RP11-263I1.1, RP11-393N21.1, HMGN1P12, RPL35P3, RSPH6A, AC009303.3, GCC2, COX5BP3, RP11-798G7.4, NT5C1B-RDH14, HMGN1P28, PDCL3P5, FAM228B, SDHDP2, ANKRD36, RP11-109L13.5, CTC-559E9.9, KIAA1328, UGT1A12P, ASTN2, AKAP9, RPS6P22, KMT2E, OR5AW1P,
MAB21L3, ERICH3, NOPCHAP1, CCDC88A, GJA1P1, GTF2IP14, EP400, AC006355.3, CCDC144BP, MORF4L1P5, KMT2A, RP11-142I2.1, VPS54, AC017079.3, MTCO1P31, RP11-274B21.1, PGAP1, RPL23AP32, AC073109.2, GIGYF2, PLEKHM3, RP11-619A10.1, USP34, RP11-374M1.10, RPL5P14,
RP11-525G12.1, POLHP1, NIPBL, MAML3, RP11-614F17.1, RPL5P16, TMEM252, CCDC144A, ENPP7P14, ANKRD18A, RP11-102M11.1, AGO2, SIAE, RP11-645C24.6, PDE4D, ZNF417, GS1-124K5.2, RPAP2, MIPOL1, PSMC1P9, CTC-398G3.6, ANKRD11, ATAD2B, GPRC5D, INTU,
AC003006.7, ZNF705D, TSGA10, BIRC6, RP11-74E24.2, CTD-2027I19.2, AC008565.1, RP11-188C12.2, SEPTIN10P1, RP11-241F15.5, TAF1, FSIP2, PUM2, RPL5P7, MTND6P15, NPIPB9, MRTFB, CEP170P1, AC004854.5, ZIM2, CTD-2553L13.7, SPATA31D5P, RPL12P10, AC004980.10, AC109829.1,
GOLGB1, BPTF, PMFBP1, RP11-443F16.1, RP11-307E17.9, RP11-50D9.4, RP11-844P9.4, ASH1L, AC016831.6, IFNNP, PEAK1, NPM1P40, RP3-400B16.2, RP11-674I16.1, AC005488.11, SPATA31H1, EPB41L4A, POTEC, SMG1, CFLAR, HYDIN, RELN, RP11-433P17.1, ZCCHC14, ATRX,
RP1-96H9.5, ZNF621, CTD-2007H13.1, RP11-1319K7.1, RP11-195E2.2, MAST4, ATP5MC1P3, WDFY3, OR2A2, RP4-733B9.1, COBLL1, AC018892.9, PRAMEF19, MAGI3, RBM12B, MARF1, VN1R80P, ZNF264, PTMAP1, SRP68P1, ZNF608, VTI1BP2, RBM22P4, RP11-346C16.2, RBBP6,
ENPP7P12, CLDN24, LL0XNC01-39B3.1, NPIPB5, RP13-254B10.1, KPNA5, MAGI2, RPL7P7, KATNBL1P6, CATSPERT, SON, OR52D1, REV3L, ZNF84, ZNF708, MED13, SMARCE1P1, EPC2, GS1-124K5.9, ZNF445, RP11-365D9.1, GCSHP4, EHBP1, BRWD1, RPS2P44,
ADAMTSL3, SREK1, RGPD8, TBCK, GUSBP9, SRRM2, AC141586.5, RP11-476C8.2, NKTR, NSRP1P1, RICTOR, SHPRH, TNRC6A, R3HDM1, TTC21B, RP11-30B1.1, SERPINI2, NPIPB4, FRK, HMGA1P8, ZNF605, ATXN2, MED13L, AC079807.3, ZNF736
